Organism: Mus musculus
Source: miEAA, miRTarBase mature

microRNAs (1):
- mmu-miR-1912-3p

microRNA set: Pex12
